# MP:0008260 abnormal autophagy

Organism: Mus musculus
Source: Enrichr library MGI Mammalian Phenotype 2017
Set type: genes associated with a phenotype

Genes (41):
Ulk1 Becn1 Atg3 Rock1 Pld1 Col8a2 Sesn2 Aars1 Ubr4 Il33 Clec12a Ambra1 Washc1 Atg16l1 Oxct1 Grid2 Cryab Magel2 Vcp Uvrag Mtm1 Becn2 Cryba1 Rraga Atg4c
Ido1 Tsc2 Lrrk2 Pmp22 Pthlh Atg4b Snap29 Slc33a1 Atp13a2 Prkn Hprt1 Usp19 Clcn7 Cisd2 Bhlha15 Tecpr1
